# positive regulation of epithelial cell differentiation (GO:0030858)

Organism: Drosophila melanogaster
Source: FlyEnrichr library GO Biological Process GeneRIF
Set type: genes linked to the term through PubMed papers that mention both

Genes (9):
CoRest, Doc1, Doc2, Doc3, dpp, Rab5, scrib, tkv, wg
